# hip dysplasia

Organism: Homo sapiens
Source: Harmonizome dataset HPO Gene-Disease Associations
Set type: phenotype
Association: gene-phenotype associations by mapping disease genes to disease phenotypes
Measurement: association by data aggregation

The presence of developmental dysplasia of the hip. (Human Phenotype Ontology, HP_0001385)

Genes (15):
BICD2, NIN, VPS33B, WDR19, SNRPN, TRAPPC11, ARSB, VIPAS39, CCDC8, SLC26A2, KANSL1, TRPV4, IRX5, NDN, AP3B1

Link: http://compbio.charite.de/hpoweb/showterm?id=HP:0001385
